Gene list: TYKNU
Species: Homo sapiens
Database: Harmonizome dataset CCLE Cell Line Gene CNV Profiles
Set type: cell line
Association: gene-cell line associations by copy number variation of gene across cell lines
Measurement: copy number variation by microarray

High copy number (232):
IRGM, TMEM51, PELI1, TRPM3, DOCK10, ZNF133, IL17RB, C1orf210, TMEM125, FAM74A4, CFAP57, EBNA1BP2, CFAP144, CDC20, ELOVL1, MPL, TIE1, COL18A1, TMEM200B, SRSF4, EPB41, SPANXA2-OT1, MATN1-AS1, MATN1, PTPRU,
NBDY, MECR, MIR4420, LAPTM5, PEF1, COL16A1, LDC1P, SDC3, SERINC2, LINC01226, HCRTR1, TINAGL1, MIR4254, SNORD103C, SNORD103A, SNORD103B, NKAIN1, SNRNP40, CHD9, TSSK3, FAM229A, MARCKSL1, BSDC1, ZCCHC17, LCK,
FABP3, KPNA6, ADGRB2, ZBTB8B, CSMD2-AS1, HMGB4, HDAC1, TMEM234, CCDC28B, MTMR9LP, DCDC2B, FAM167B, EIF3I, IQCC, PUM1, TXLNA, TMEM39B, C1orf94, KHDRBS1, CYP4A11, CYP4X1, S100PBP, FNDC5, TSLIG1, SFPQ,
NHSL3, YARS1, SYNC, RBBP4, C1orf216, CLSPN, NCDN, KIAA0319L, MIR3605, SPOCD1, CYP4Z2P, CYP4B1, ZBTB8A, CYP4A22, CYP4Z1, HPCA, TMEM54, TRIM62, AK2, AZIN2, PTP4A2, TFAP2E, PSMB2, ZNF362, AGO4,
ZMYM4, FAAHP1, PHC2, ZSCAN20, TEX38, EFCAB14-AS1, EFCAB14, CSMD2, RNF19B, GJB5, GJB4, ATPAF1, AGO1, GJB3, GJA4, KNCN, DMBX1, MKNK1-AS1, MKNK1, MOB3C, NSUN4, FAAH, TMEM69, TOE1, MUTYH,
HPDL, ADPRS, TEKT2, COL8A2, NASP, CCDC17, PRDX1, RPS15AP10, CCDC163, MMACHC, GPBP1L1, ZMYM1, LOC653160, TMEM35B, AGO3, UQCRH, TSPAN1, LURAP1, POMGNT1, LRRC41, RAD54L, LINC01144, TESK2, MAP7D1, TRAPPC3,
UROD, HECTD3, ZSWIM5, AKR1A1, KLHL27, ZMYM6, MIR5584, TMEM53, EIF2B3, DLGAP3, SMIM12, KIF2C, BEST4, SNORD46, SNORD38B, SNORD38A, RPS8, SNORD55, BTBD19, DYNLT4, PLK3, PTCH2, RNF220, CSF3R, ARMH1,
KLF17, EVA1B, MNMIP1, DMAP1, ERI3, STK40, MIR4255, THRAP3, LSM10, MRPS15, MAST2, MED8, HYI, SZT2, GRIK3, CCDC24, B4GALT2, ATP6V0B, IPO13, DPH2, ARTN, PPCS, SLC6A9, OSCP1, ZC3H12A,
LINC01343, MIR5581, MEAF6, ZMYND12, PTPRF, KDM4A, KDM4A-AS1, LITATS1, RIMKLA, FOXJ3, PPIH, GUCA2B, GUCA2A, YBX1, CCDC30, ZNF691, CLDN19, P3H1, C1orf50, LOC100129924, SVBP, ERMAP, SLC2A1-DT, RSPO1, SNIP1,
DNALI1, MTF1, MANEAL, C1orf122, YRDC, CLEC18C, EDN2

Low copy number (546):
MFSD11 NHSL2 NCMAP NFAT5 TMPRSS11D SMARCA4 NLRP5 CYP2A7 ATG5 PITPNC1 LOC100506804 COL12A1 COX7A2 OR13C2 SLC25A51P1 SFTPA1 CD109 EEF1A1 KHDC3L OOEP DDX43 CGAS MTO1 SLC17A5 DPPA5
KHDC1 COX20 SOBP MIR30A MIR30C2 OGFRL1 FAM135A SDHAF4 MTRES1 MIR4282 KCNQ5-AS1 GPM6A LAMC3 CDC50A SENP6 PRDM1 OR13C5 RIPPLY2 TPBG CYB5R4 IBTK SIM1 KHDC1L COL9A1 IRAK1BP1
LMBRD1 LINC00472 HMGN3-AS1 HMGN3 HTR1B MIR3692 ELOVL4 LCA5 FIGN QRSL1 CRYBG1 RFPL4A TGFBR2 SMPDL3A FABP7 CLVS2 RNF217-AS1 C6orf58 RSPO3 MTCL3 KIAA0408 RNF146 HEY2 LOC643623 HDDC2
TBX18 HINT3 TRMT11 POU3F2 SERAC1 RWDD2A PGM3 PRSS35 GTF2H5 TENT5A MRAP2 CCNC PRDM13 LOC100288069 MYO6 CLSTN1 CENPW PHIP SMAP1 PACRG MAS1 TFB1M CLDN20 TADA2A NOX3
MIR4466 GJA1 BEND3 RTN4IP1 PREP SNX9 OR5P2 SERINC1 MIR4465 RNF217 ECHDC1 COQ3 PNISR SNAP91 PCSK5 IMPG1 STX7 FBXL4 SYNJ2-IT1 CEP162 DOP1A MIR4761 MCHR2-AS1 MCHR2 TSTD3P
NDUFAF4 NMBR TAAR3P TAAR5 SNORA33 SLC18B1 SNORD101 SNORD100 RPS12 LINC00326 TAAR8 TAAR6 MIR3662 TCF21 LINC01312 VNN2 VNN3P BCLAF1 MTFR2 ADAT2 PEX3 FUCA2 HYMAI AIRN LOC729603
SF3B5 MIR3668 NHSL1-AS1 LOC100132735 CCDC28A CITED2 SNORA20 PNLDC1 MRPL18 SNORA29 TCP1 MIR2113 ACAT2 LOC100129518 NT5E TMEM242 TTK LOC645434 PDSS2 CYP2A6 UBE3D SNORD50B SNHG5 SNORD50A SYNCRIP
HSF2 CNKSR3 LOC285740 LTV1 USP45 VTA1 MIR4643 ME1 MIR3918 DYNLT1 SYTL3 MMS22L OSTCP1 TMEM244 ARHGAP18 MANEA TAAR1 TAAR2 TAAR9 LINC01010 ALDH8A1 VNN1 SLC2A12 HMGA1P7 SLC35D3
IL22RA2 OLIG3 LOC100130476 LOC100507462 REPS1 ABRACL PBOV1 WTAP LPAL2 LINC01277 TIAM2 SLC22A3 SNX14 BANK1 EXT1 RUNX1 SLC22A1 FILIP1 ZC2HC1B LINC00602 GJA10 PM20D2 PNRC1 SRSF12 GABRR1
CASP8AP2 LYRM2 MDN1 TMEM181 FAXC TBXT ADGRG6 SYNJ2 TAGAP EZR POPDC3 LOC100422737 LIN28B-AS1 UFL1 FHL5 SMLR1 MYB PLG LINC01621 NHEG1 TUBE1 CCN6 FAM229B IGF2R RFPL4B
STX11 PERP PRR18 SFT2D1 DDO SLC22A16 LOC100289495 MPC1 AMD1 TNFAIP3 RPF2 GTF3C6 MIR1913 SOD2 MIR3145 HEBP2 SLC60A2 RRAGD AHI1-DT TRAF3IP2 TRAF3IP2-AS1 ECT2L HECA NAA15 BRD7P3
VGLL2 PLN RFX6 NUS1 GPR6 CAHM SEC63 LINC01013 HTR1E MYCT1 MTRF1L FBXO5 VIP RAB32 KATNBL1P6 AGPAT4-IT1 TPD52L1 LOC100287632 RNASET2 RARS2 SLC35A1 AKIRIN2 SPACA1 LINC01590 THEMIS
LOC285762 MIR4464 PLAGL1 UBE2J1 CGA GJB7 COMT AGPAT4 LOC154449 MIR4644 DLL1 FAM120B DCPH1 RMND1 RNGTT ZBTB2 CCN2 CTAGE9 OR2A4 ENPP1 ARG1 RSPH3 AKAP12 MIR185 POPDC1-AS1
GPR63 TBC1D32 LIN28B ASF1A PDE7B TBPL1 B3GAT2 IL20RA HACE1 CNR1 ULBP3 LAMA4 RAET1G RAET1E RAET1K ULBP1 ULBP2 LRP11 MIR3939 RPS6KA2-IT1 GSTM2P1 SLC16A10 REV3L AHI1 CDK19
ARFGEF3 SLC22A2 LOC153910 CDC40 FAM162B ZUP1 GPRC6A KPNA5 RSPH4A COL10A1 PHACTR2 NT5DC1 TSPYL4 EPM2A ZBTB24 CD164 PPIL6 SMPD2 MICAL1 CALHM6 CALHM5 DKFZp451B082 GPR31 NR2E1 OSTM1
SCAF8 HS3ST5 CEP57L1 SESN1 MAP3K4 ORC3 EPHA7 SMIM8 ASCC3 IYD MAP3K7 DYNLT2 PHF10 C6orf120 ERMARD MED23 THBS2 ENPP3 LOC100128176 HBS1L BCKDHB NUP43 FNDC1 TXNRD2 PPIL4
SAMD3 FUT9 MCM9 LINC02901 PEX7 RAET1L RAET1E-AS1 SH3BGRL2 FBXO30 COL19A1 ANKRD6 OPRM1 LINC00222 NBPF4 RWDD1 TPI1P3 PACRG-AS1 CCDC162P TSPYL1 FRK CALHM4 SNX3 RSU1 RGS17 ARMC2
ADGB LINC00473 MIR548B CFAP206 C6orf118 SPATA31C1 LINC00242 KATNA1 SUMO4 ZC3H12D GINM1 AFDN-DT PCMT1 AFDN AKAP7 ZNF292 DACT2 TSG1 CEP43 NHSL1 HIVEP2 GOPC DCBLD1 LOC100507557 TRAPPC3L
STXBP5 SIPA1L3 MROCKI MARCKS HDAC2 MAN1A1 METTL24 FAM184A TULP4 L3MBTL3 FYN FIG4 TCP10L3 AK9 HGC6.3 TAB2 CCDC170 IFNGR1 IPCEF1 EPB41L2 TCP10L2 GRM1 FOXO3 C6orf163 LINC00574
ARVCF POPDC1 LINC00239 MAP3K5 TANGO2 AFG1L PRAMEF11 TTLL2 UST KIF25 LPA CCR6 DSE AIG1 ME3 KLHL32 PLEKHG1 ESR1 SAMD5 WASF1 PDE10A SLC35F1 PKIB BACH2 FRMD1
PTPN14 SHPRH ARID1B DHRS4L2 WDR27 EYA4 LAMA2 ZDHHC14 LATS1 TBP PDCD2 PSMB1 PPP1R14C GABRR2 UNC93A QKI CNTN3 MAP7 UTRN ROS1 PEX14 LRRC37A2 GRAPL CEP85L FHIT
ZNF132 LINC02880 LINC01558 CASC15 TMEM200A DSCAM SCML4 CACNA2D1 CACNA2D3 SLC8A1 NEBL TXLNB PTPRK TRDN KCNQ5 SGK1 QRFPR STXBP5-AS1 PRAMEF1 PDE4B SASH1
